regulation of glycolytic process (GO:0006110)
Danio rerio, FishEnrichr library GO Biological Process GeneRIF Predicted zscore

Set type: genes predicted for the term from their co-expression with genes already linked to it

Genes (34):
asic1a, bmp16, cap2, ccr7, cisha, crim1, csrnp1a, egfra, egr2b, ehd3, ezra, fosl2, gal, gcgrb, gdnfa, ifng1r, il7r, lgr4, loxl3b, ly86, mitfa, mul2, ndel1b, nod2, rgs4,
runx3, slc24a5, slc45a2, svep1, tfpi2, tgfb1a, traf6, twsg1a, wnk1b
